Organism: Homo sapiens
Source: DisGeNET, all sources
Class: Finding

Score 0.1 to 0.3 (7):
- ABCA1 (ATP binding cassette subfamily A member 1)
- APOE (apolipoprotein E)
- ABCC6 (ATP binding cassette subfamily C member 6)
- CYP7A1 (cytochrome P450 family 7 subfamily A member 1)
- LMNA (lamin A/C)
- XYLT1 (xylosyltransferase 1)
- XYLT2 (xylosyltransferase 2)

Disease: Accelerated atherosclerosis
UMLS: C1849618
